Organism: Danio rerio
Source: Gene Ontology annotations
Aspect: biological process
Evidence codes: IDA direct assay

Genes annotated directly (1):
- nlrp3 (NLR family pyrin domain containing 3): involved in, IDA PMID:31852739

GO term: NLRP3 inflammasome complex assembly
The aggregation, arrangement and bonding together of a set of components to form the NLRP3 inflammasome complex, occurring at the level of an individual cell.
Identifier: GO:0044546
Synonyms: NALP3 inflammasome complex assembly
Parent terms: is a canonical inflammasome complex assembly
